# HAND2

Organism: Homo sapiens
Source: miEAA, miRTarBase mature

microRNAs (22):
- hsa-miR-4443
- hsa-miR-4716-3p
- hsa-miR-6515-5p
- hsa-miR-7111-5p
- hsa-miR-1343-5p
- hsa-miR-1249-5p
- hsa-miR-5698
- hsa-miR-6797-5p
- hsa-miR-6870-5p
- hsa-miR-6081
- hsa-miR-7850-5p
- hsa-miR-4468
- hsa-miR-939-5p
- hsa-miR-6794-5p
- hsa-miR-483-5p
- hsa-miR-6889-5p
- hsa-miR-4723-5p
- hsa-miR-139-3p
- hsa-miR-25-3p
- hsa-miR-3175
- hsa-miR-1-3p
- hsa-miR-6777-5p
